# chemical compound accumulation: increased (6-phospho-D-gluconic acid)

Organism: Saccharomyces cerevisiae S288C
Source: Saccharomyces Genome Database phenotype annotations

Genes whose perturbation gives this phenotype (1):
- PHO13 (4-nitrophenylphosphatase): null, classical genetics PMID:27294321

Parent terms: is a chemical compound accumulation: increased
